Organism: Homo sapiens
Source: Enrichr library Virus-Host PPI P-HIPSTer 2020
Set type: human proteins that interact, or are predicted to interact, with a virus or viral protein
Resource: http://phipster.org/

Genes (29):
- ATM (ATM serine/threonine kinase)
- BAG3 (BAG cochaperone 3)
- BRCA1 (BRCA1 DNA repair associated)
- CD8A (CD8 subunit alpha)
- CDK2 (cyclin dependent kinase 2)
- CSNK2A1 (casein kinase 2 alpha 1)
- EP300 (EP300 lysine acetyltransferase)
- FN1 (fibronectin 1)
- GRB2 (growth factor receptor bound protein 2)
- GSK3B (glycogen synthase kinase 3 beta)
- ICAM1 (intercellular adhesion molecule 1)
- ITGA4 (integrin subunit alpha 4)
- LILRB1 (leukocyte immunoglobulin like receptor B1)
- NPM1 (nucleophosmin 1)
- PFAS (phosphoribosylformylglycinamidine synthase)
- SFN (stratifin)
- SRC (SRC proto-oncogene, non-receptor tyrosine kinase)
- SRPK2 (SRSF protein kinase 2)
- STAT1 (signal transducer and activator of transcription 1)
- STAT3 (signal transducer and activator of transcription 3)
- TRIB3 (tribbles pseudokinase 3)
- VARS1 (valyl-tRNA synthetase 1)
- VCAM1 (vascular cell adhesion molecule 1)
- YWHAB (tyrosine 3-monooxygenase/tryptophan 5-monooxygenase activation protein beta)
- YWHAE (tyrosine 3-monooxygenase/tryptophan 5-monooxygenase activation protein epsilon)
- YWHAG (tyrosine 3-monooxygenase/tryptophan 5-monooxygenase activation protein gamma)
- YWHAH (tyrosine 3-monooxygenase/tryptophan 5-monooxygenase activation protein eta)
- YWHAQ (tyrosine 3-monooxygenase/tryptophan 5-monooxygenase activation protein theta)
- YWHAZ (tyrosine 3-monooxygenase/tryptophan 5-monooxygenase activation protein zeta)

Gene list: Human rhinovirus A1 1D
